Organism: Homo sapiens
Source: Harmonizome dataset GO Molecular Function Annotations 2025
Set type: molecular function
Association: gene-molecular function associations from curated gene annotations
Measurement: association by literature curation

Genes (9):
MAN1A1 MAN2A1 MAN2A2 MAN2B1 MAN2B2 MAN2C1 MANBA MANEA MANEAL

Set: mannosidase activity
Catalysis of the hydrolysis of mannosyl compounds, substances containing a group derived from a cyclic form of mannose or a mannose derivative. (Gene Ontology, GO_0015923)
Link: http://amigo.geneontology.org/amigo/term/GO:0015923
